hyperosmotic salinity response (GO:0042538)
Mus musculus, miEAA, GO Annotations indirect mature

microRNAs (3):
mmu-miR-24-3p, mmu-miR-5110, mmu-miR-7b-5p
